Organism: Saccharomyces cerevisiae S288C
Source: Saccharomyces Genome Database phenotype annotations

Genes whose perturbation gives this phenotype (81):
- SUP51 (tRNA-Leu): null, systematic mutation set PMID:24453985
- YNCO0016W (tRNA-Lys): null, systematic mutation set PMID:24453985
- EMT5 (tRNA-Met): null, systematic mutation set PMID:24453985
- SUF6 (tRNA-Gly): null, systematic mutation set PMID:24453985
- SUF9 (tRNA-Pro): null, systematic mutation set PMID:24453985
- YNCG0033W (tRNA-Ile): null, systematic mutation set PMID:24453985
- SUP8 (tRNA-Tyr): null, systematic mutation set PMID:24453985
- YNCK0008W (tRNA-Ala): null, systematic mutation set PMID:24453985
- YNCK0014W (tRNA-Val): null, systematic mutation set PMID:24453985
- YNCM0025C (tRNA-Lys): null, systematic mutation set PMID:24453985
- HSX1 (tRNA-Arg): null, systematic mutation set PMID:24453985
- EMT2 (tRNA-Met): null, systematic mutation set PMID:24453985
- YNCK0005C (tRNA-Glu): null, systematic mutation set PMID:24453985
- YNCD0004W (tRNA-Ala): null, systematic mutation set PMID:24453985
- YNCF0005C (tRNA-Phe): null, systematic mutation set PMID:24453985
- YNCI0004W (tRNA-Glu): null, systematic mutation set PMID:24453985
- YNCC0010C (tRNA-Gln): null, systematic mutation set PMID:24453985
- YNCG0034W (tRNA-Ala): null, systematic mutation set PMID:24453985
- YNCP0007C (tRNA-Cys): null, systematic mutation set PMID:24453985
- YNCG0020C (tRNA-Phe): null, systematic mutation set PMID:24453985
- YNCN0017W (tRNA-Asn): null, systematic mutation set PMID:24453985
- YNCN0010C (tRNA-Thr): null, systematic mutation set PMID:24453985
- YNCJ0002C (tRNA-Glu): null, systematic mutation set PMID:24453985
- YNCE0026W (tRNA-Val): null, systematic mutation set PMID:24453985
- YNCG0008W (tRNA-Leu): null, systematic mutation set PMID:24453985
- YNCP0023W (tRNA-Gly): null, systematic mutation set PMID:24453985
- YNCG0028W (tRNA-Leu): null, systematic mutation set PMID:24453985
- YNCL0007W (tRNA-Arg): null, systematic mutation set PMID:24453985
- YNCN0011W (tRNA-Pro): null, systematic mutation set PMID:24453985
- YNCN0004W (tRNA-Thr): null, systematic mutation set PMID:24453985
- SUP19 (tRNA-Ser): null, systematic mutation set PMID:24453985
- SUF20 (tRNA-Gly): null, systematic mutation set PMID:24453985
- SUF3 (tRNA-Gly): null, systematic mutation set PMID:24453985
- YNCK0019W (tRNA-Ala): null, systematic mutation set PMID:24453985
- TRN1 (tRNA-Pro): null, systematic mutation set PMID:24453985
- YNCP0009W (tRNA-Gly): null, systematic mutation set PMID:24453985
- SUF5 (tRNA-Gly): null, systematic mutation set PMID:24453985
- YNCE0023W (tRNA-Val): null, systematic mutation set PMID:24453985
- YNCG0009C (tRNA-Trp): null, systematic mutation set PMID:24453985
- YNCH0004C (tRNA-Ser): null, systematic mutation set PMID:24453985
- SUP54 (tRNA-Leu): null, systematic mutation set PMID:24453985
- YNCE0008C (tRNA-Gln): null, systematic mutation set PMID:24453985
- YNCG0003C (tRNA-His): null, systematic mutation set PMID:24453985
- SUP4 (tRNA-Tyr): null, systematic mutation set PMID:24453985
- YNCE0025C (tRNA-Ile): null, systematic mutation set PMID:24453985
- YNCL0038W (tRNA-Ile): null, systematic mutation set PMID:24453985
- YNCM0027W (tRNA-Leu): null, systematic mutation set PMID:24453985
- YNCD0001W (tRNA-Gly): null, systematic mutation set PMID:24453985
- SUP7 (tRNA-Tyr): null, systematic mutation set PMID:24453985
- SUF2 (tRNA-Pro): null, systematic mutation set PMID:24453985
- YNCL0039W (tRNA-Ser): null, systematic mutation set PMID:24453985
- YNCB0001W (tRNA-Leu): null, systematic mutation set PMID:24453985
- YNCJ0017C (tRNA-Gly): null, systematic mutation set PMID:24453985
- YNCJ0001C (tRNA-Thr): null, systematic mutation set PMID:24453985
- YNCL0049C (tRNA-Leu): null, systematic mutation set PMID:24453985
- YNCG0042C (tRNA-Trp): null, systematic mutation set PMID:24453985
- YNCL0044W (tRNA-Glu): null, systematic mutation set PMID:24453985
- YNCM0035C (tRNA-Ala): null, systematic mutation set PMID:24453985
- YNCC0014W (tRNA-Thr): null, systematic mutation set PMID:24453985
- YNCK0017W (tRNA-Arg): null, systematic mutation set PMID:24453985
- YNCB0011C (tRNA-Val): null, systematic mutation set PMID:24453985
- SUF4 (tRNA-Gly): null, systematic mutation set PMID:24453985
- YNCE0012W (tRNA-Glu): null, systematic mutation set PMID:24453985
- SUF17 (tRNA-Gly): null, systematic mutation set PMID:24453985
- YNCL0051C (tRNA-Ile): null, systematic mutation set PMID:24453985
- YNCC0008W (tRNA-Met): null, systematic mutation set PMID:24453985
- SUP5 (tRNA-Tyr): null, systematic mutation set PMID:24453985
- YNCO0004C (tRNA-Gly): null, systematic mutation set PMID:24453985
- YNCM0010W (tRNA-Glu): null, systematic mutation set PMID:24453985
- YNCJ0015W (tRNA-Val): null, systematic mutation set PMID:24453985
- YNCH0003C (tRNA-Thr): null, systematic mutation set PMID:24453985
- YNCM0009C (tRNA-Ser): null, systematic mutation set PMID:24453985
- YNCH0009C (tRNA-Phe): null, systematic mutation set PMID:24453985
- YNCD0007C (tRNA-Val): null, systematic mutation set PMID:24453985
- YNCD0023C (tRNA-Phe): null, systematic mutation set PMID:24453985
- SUP17 (tRNA-Ser): null, systematic mutation set PMID:24453985
- YNCE0010W (tRNA-Arg): null, systematic mutation set PMID:24453985
- YNCG0040C (tRNA-Leu): null, systematic mutation set PMID:24453985
- IMT4 (tRNA-Met): null, systematic mutation set PMID:24453985
- SUP56 (tRNA-Leu): null, systematic mutation set PMID:24453985
- YNCM0004C (tRNA-Arg): null, systematic mutation set PMID:24453985

Phenotype: vegetative growth: decreased rate (galactose)
Parent terms: is a vegetative growth: decreased rate
